congenital chylothorax
Mus musculus, Alliance of Genome Resources disease annotations

A pleural disease characterized by the accumulation of chyle within the pleural space leading to respiratory distress, malnutrition and immunological compromise, either immediately after birth or within the first few weeks of life.

Identifier: DOID:0060646
Synonyms: congenital hydrothorax
Parent terms: is a physical disorder; is a Chylothorax
Evidence codes: TAS traceable author statement

Associated genes (2):
- Elk3 (ETS transcription factor ELK3): implicated, TAS (Elk3<tm1Wlyk>) PMID:11566878
- Itga9 (integrin alpha 9): implicated, TAS (Itga9<tm1Des>) PMID:10866676
